Relations of Homo sapiens SCAND1 in curated interaction databases, through Pathway Commons

SCAND1 interacts with AGTRAP (IntAct/BioGRID) [PMID 32296183]; APH1A (IntAct/BioGRID) [PMID 32296183]; CALCOCO2 (IntAct/BioGRID) [PMID 32296183]; CCDC51 (IntAct/BioGRID) [PMID 32296183]; DGAT2L6 (IntAct/BioGRID) [PMID 32296183]; GOLGA6L9 (IntAct/BioGRID) [PMID 32296183]; GORASP2 (IntAct/BioGRID) [PMID 25416956, 32296183]; HNF4A (BIND) [PMID 14988562]; KRT40 (IntAct/BioGRID) [PMID 32296183]; LHX4 (IntAct/BioGRID) [PMID 32296183]; MAPK3 (IntAct/BioGRID) [PMID 21900206]; MAPK8 (IntAct/BioGRID) [PMID 21900206]; MAX (BIND) [PMID 12808131]; MYC (BIND) [PMID 12808131]; MZF1 (BioGRID/HPRD) [PMID 10777584, 33961781]; NDUFB5 (IntAct/BioGRID) [PMID 32296183]; NFE2 (IntAct/BioGRID) [PMID 20211142]; PGBD1 (IntAct/BioGRID) [PMID 25416956, 25910212, 28514442, 31515488, 32296183, 33961781]; PICK1 (IntAct/BioGRID) [PMID 32296183]; PNMA1 (IntAct/BioGRID) [PMID 25416956]; POU2AF1 (IntAct/BioGRID) [PMID 32296183]; RER1 (IntAct/BioGRID) [PMID 32296183]; RNF186 (IntAct/BioGRID) [PMID 32296183]; RPRM (IntAct/BioGRID) [PMID 32296183]; SFT2D1 (IntAct/BioGRID) [PMID 32296183].
SCAND1 interacts with SHISA5 (IntAct/BioGRID) [PMID 32296183]; SLC17A9 (IntAct/BioGRID) [PMID 32296183]; SNRPA (BioGRID) [PMID 35271311]; TAF1 (BIND) [PMID 12808131]; TAGLN (IntAct) [PMID 32774160]; TMEM207 (IntAct/BioGRID) [PMID 32296183]; TMEM239 (IntAct/BioGRID) [PMID 32296183]; TMEM95 (IntAct/BioGRID) [PMID 32296183]; TRIP6 (IntAct/BioGRID) [PMID 32296183]; TVP23A (IntAct/BioGRID) [PMID 32296183]; ZKSCAN1 (BioGRID) [PMID 33961781]; ZKSCAN3 (IntAct/BioGRID) [PMID 32296183]; ZKSCAN4 (IntAct/BioGRID) [PMID 25416956, 28514442, 32296183, 33961781]; ZKSCAN7 (IntAct/BioGRID/HPRD) [PMID 16189514, 25416956, 32296183]; ZKSCAN8 (BioGRID) [PMID 33961781]; ZNF165 (IntAct/BioGRID/HPRD) [PMID 16189514, 32296183]; ZNF174 (IntAct/BioGRID) [PMID 32296183, 33961781]; ZNF18 (IntAct/BioGRID) [PMID 28514442, 33961781]; ZNF202 (IntAct/BioGRID/HPRD) [PMID 12444922, 20211142, 28514442, 33961781]; ZNF213 (IntAct/BioGRID) [PMID 32296183, 33961781]; ZNF215 (BioGRID) [PMID 33961781]; ZNF232 (IntAct/BioGRID) [PMID 28514442, 33961781]; ZNF24 (IntAct/BioGRID/HPRD) [PMID 16189514, 26186194, 28514442, 32296183, 33961781]; ZNF263 (IntAct/BioGRID/HPRD) [PMID 16189514, 28514442, 32296183, 33961781]; ZNF287 (BioGRID) [PMID 33961781].
SCAND1 interacts with ZNF394 (IntAct/BioGRID) [PMID 28514442, 32296183, 33961781]; ZNF396 (IntAct/BioGRID) [PMID 26186194, 28514442, 32296183, 33961781]; ZNF397 (IntAct/BioGRID) [PMID 20211142, 26186194, 28514442, 32296183, 33961781]; ZNF444 (IntAct/BioGRID) [PMID 26186194, 28514442, 33961781]; ZNF446 (IntAct/BioGRID) [PMID 32296183]; ZNF449 (IntAct/BioGRID) [PMID 25416956, 32296183]; ZNF483 (IntAct/BioGRID) [PMID 28514442, 32296183, 33961781]; ZNF496 (IntAct/BioGRID) [PMID 32296183]; ZSCAN12 (IntAct/BioGRID) [PMID 32296183]; ZSCAN16 (IntAct/BioGRID) [PMID 32296183]; ZSCAN18 (IntAct/BioGRID) [PMID 32296183, 33961781]; ZSCAN20 (IntAct/BioGRID/HPRD) [PMID 16189514, 26186194, 28514442, 33961781]; ZSCAN21 (BioGRID/HPRD) [PMID 16540086, 33961781]; ZSCAN22 (IntAct/BioGRID) [PMID 28514442, 32296183, 33961781]; ZSCAN23 (IntAct/BioGRID) [PMID 32296183, 33961781]; ZSCAN25 (IntAct/BioGRID) [PMID 32296183]; ZSCAN32 (IntAct/BioGRID/HPRD) [PMID 16189514, 20211142, 26186194, 28514442, 32296183, 33961781]; ZSCAN5A (IntAct/BioGRID) [PMID 28514442, 33961781]; ZSCAN9 (BioGRID) [PMID 33961781].